activin receptor activity, type I
Mus musculus, Gene Ontology annotations

Combining with activin-bound type II activin receptor to initiate a change in cell activity; upon binding, acts as a downstream transducer of activin signals.

Identifier: GO:0016361
Synonyms: type I activin receptor activity
Parent terms: is a activin receptor activity
Aspect: molecular function
Evidence codes: IBA biological aspect of ancestor; IDA direct assay; IEA electronic annotation; ISO sequence orthology; ISS sequence or structural similarity

Genes annotated directly (7):
- Acvr1 (activin A receptor, type 1): contributes to, IEA; ISO | enables, IDA PMID:11376112; ISO; IEA
- Acvr1b (activin A receptor, type 1B): enables, IBA; IEA; ISO
- Acvr1c (activin A receptor, type IC): enables, ISS; IBA; ISO; IEA
- Acvr2a (activin receptor IIA): enables, IEA; ISO
- Acvrl1 (activin A receptor, type II-like 1): enables, ISO; IEA
- Tgfbr1 (transforming growth factor, beta receptor I): enables, IBA
- Tgfbr2 (transforming growth factor, beta receptor II): enables, IBA
